MP:0009865 abnormal aorta smooth muscle morphology
Mus musculus, Enrichr library MGI Mammalian Phenotype 2017

Set type: genes associated with a phenotype

Genes (10):
Plod1, Ramp2, Pdgfb, Idua, GULOP, S1pr1, Lox, Col3a1, Efemp2, Lmna
